GO term: cellular response to ATP
Species: Bos taurus
Database: Gene Ontology annotations
Description: Any process that results in a change in state or activity of a cell (in terms of movement, secretion, enzyme production, gene expression, etc.) as a result of an ATP (adenosine 5'-triphosphate) stimulus.
Identifier: GO:0071318
Synonyms: cellular response to adenosine 5'-triphosphate; cellular response to adenosine triphosphate
Parent terms: is a response to ATP; is a cellular response to nitrogen compound; is a cellular response to oxygen-containing compound
Aspect: biological process
Evidence codes: IEA electronic annotation; ISS sequence or structural similarity

Genes annotated directly (3):
- P2RX4 (purinergic receptor P2X 4): involved in, ISS; IEA
- P2RY11 (purinergic receptor P2Y11): involved in, IEA
- TRPM4 (transient receptor potential cation channel subfamily M member 4): involved in, IEA
